Set: MP:0000382 underdeveloped hair follicles
Species: Mus musculus
Database: Enrichr library MGI Mammalian Phenotype 2017
Set type: genes associated with a phenotype

Genes (16):
Sav1 Lhx2 Raf1 Foxn1 Ryr1 Zdhhc21 Pkp3 Itpa Akt1 Edaradd Ppard CTSV Ift27 Gorab Runx2 Prss8
